Organism: Homo sapiens
Source: Enrichr library Reactome 2022
Set type: genes taking part in a curated pathway
Resource: https://reactome.org/download-data

Genes (157):
RPS4X, NUP160, RPL28, KPNA4, RPLP0, RPL13A, POLR2A, RPS3, RPL7A, RPS10, SLC25A6, RPS4Y2, PARP1, IPO5, RPL7, RPL10A, RPS8, EIF2AK2, DNAJC3, RPS9, GTF2F1, NUP205, NUP54, RAN, RPLP1,
RPL37A, RPL8, RPL4, RPL32, RPL38, POLR2K, RPS27A, GTF2F2, RPL34, RPL3L, GNL3, POLR2L, HSP90AA1, CLTA, NUP155, RPS27L, RPL36A, RPL18A, KPNA3, NUP107, RPS24, RPL30, RPSA, POLR2I, KPNA1,
KPNA2, KPNA7, NUP85, RPL14, NUP43, RPL18, RPS17, RPS6, RPS12, NUP50, RPL23A, RPL41, RPL19, RPL27, RPS23, NUP210, CLTC, RPL22L1, RPL9, RPS27, RPS2, BLOC1S6, SEC13, POLR2G, NUP153,
RPL26L1, RNASE7, RPL27A, NDC1, NUP37, NUP93, HSPA1A, TGFB1, TPR, RPL5, POLR2H, RPS29, POLR2B, RPL10L, RPL29, NUP214, RPL21, RPL36, RPS15A, RPL31, RPS19, NUP188, SEH1L, POM121, RPL35A,
MRPL13, POLR2F, GRSF1, RPL3, PABPN1, POLR2J, RPS15, NUP88, XPO1, RSL24D1, RPL15, NUP42, RPL35, RPS3A, UBA52, KPNB1, RPLP2, POLR2C, AAAS, RPL26, RPL12, POLR2E, RPS14, RPS11, NUP62,
RPL37, RPL36AL, POM121C, RPS28, ISG15, RPL39, CPSF4, RPS16, RPS7, RANBP2, NUP35, XK, RPL6, RPL23, RPS4Y1, CALR, PBRM1, NUP58, KPNA5, RPS13, RPS5, RPL11, RPL39L, NUP98, FAU,
RPS25, NUP133, RPS21, POLR2D, CANX, RPS20, RPL22

Gene set: Influenza Infection R-HSA-168255
